Set: PMC2882188__F3
Species: Homo sapiens
Database: Harmonizome dataset PFOCR Pathway Figure Associations 2024
Description: Complement cascade (Pathway Figure Optical Character Recognition, )
Study: PMC2882188
Link: https://pfocr.wikipathways.org/figures/PMC2882188__F3.html
Set type: pathway
Association: protein-pathway associations extracted from figures in published literature
Measurement: association by literature curation

Genes (8):
C3, C4A, C4B, C9, CD59, CR1, MASP2, SERPING1
